Gene set: mapkapk3
Organism: Homo sapiens
Source: Harmonizome dataset GeneRIF Biological Term Annotations
Set type: biological term
Association: gene-biological term associations from literature-supported statements describing functions of genes
Measurement: association by literature curation
mitogen-activated protein kinase-activated protein kinase 3. This gene encodes a member of the Ser/Thr protein kinase family. This kinase functions as a mitogen-activated protein kinase (MAP kinase)- activated protein kinase. MAP kinases are also known as extracellular signal-regulated kinases (ERKs), act as an integration point for multiple biochemical signals. This kinase was shown to be activated by growth inducers and stress stimulation of cells. In vitro studies demonstrated that ERK, p38 MAP kinase and Jun N-terminal kinase were all able to phosphorylate and activate this kinase, which suggested the role of this kinase as an integrative element of signaling in both mitogen and stress responses. This kinase was reported to interact with, phosphorylate and repress the activity of E47, which is a basic helix-loop-helix transcription factor known to be involved in the regulation of tissue-specific gene expression and cell differentiation. Alternate splicing results in multiple transcript variants that encode the same protein. [provided by RefSeq, Sep 2011] (NCBI Entrez Gene Database, 7867)

Genes (3):
- CREB1 (cAMP responsive element binding protein 1)
- FHL5 (four and a half LIM domains 5)
- MAPKAPK3 (MAPK activated protein kinase 3)
